Map3k12
Mus musculus, miEAA, NPInter mature

microRNAs (49):
mmu-miR-106a-5p, mmu-miR-106b-3p, mmu-miR-10a-5p, mmu-miR-10b-5p, mmu-miR-126a-5p, mmu-miR-129-2-3p, mmu-miR-142a-3p, mmu-miR-144-3p, mmu-miR-149-5p, mmu-miR-17-3p, mmu-miR-1894-3p, mmu-miR-191-3p, mmu-miR-1933-3p, mmu-miR-1951, mmu-miR-199a-3p, mmu-miR-199b-3p, mmu-miR-19a-3p, mmu-miR-207, mmu-miR-20a-3p, mmu-miR-20b-3p, mmu-miR-24-1-5p, mmu-miR-24-2-5p, mmu-miR-291b-3p, mmu-miR-29b-1-5p, mmu-miR-300-3p,
mmu-miR-3099-3p, mmu-miR-339-5p, mmu-miR-374c-5p, mmu-miR-452-3p, mmu-miR-463-3p, mmu-miR-467a-3p, mmu-miR-467b-3p, mmu-miR-467d-3p, mmu-miR-467e-3p, mmu-miR-5124b, mmu-miR-6361, mmu-miR-6369, mmu-miR-6383, mmu-miR-6410, mmu-miR-6413, mmu-miR-654-3p, mmu-miR-669h-3p, mmu-miR-669m-3p, mmu-miR-669n, mmu-miR-670-3p, mmu-miR-759, mmu-miR-760-3p, mmu-miR-9-3p, mmu-miR-93-3p
